microRNA set: FAM69A
Species: Homo sapiens
Database: miEAA, NPInter mature

microRNAs (40):
hsa-miR-1297 hsa-miR-206 hsa-miR-27b-3p hsa-miR-2276-3p hsa-miR-1208 hsa-miR-653-5p hsa-miR-2053 hsa-miR-1-3p hsa-miR-3118 hsa-miR-26a-2-3p hsa-miR-19b-1-5p hsa-miR-127-3p hsa-miR-641 hsa-miR-1267 hsa-miR-545-3p hsa-miR-216a-3p hsa-miR-1225-3p hsa-miR-2115-3p hsa-miR-1283 hsa-miR-27a-3p hsa-miR-891b hsa-miR-340-3p hsa-miR-34b-3p hsa-miR-513a-3p hsa-miR-562
hsa-miR-141-3p hsa-miR-4310 hsa-miR-338-3p hsa-miR-4282 hsa-miR-26b-3p hsa-miR-3163 hsa-miR-578 hsa-miR-646 hsa-miR-181a-2-3p hsa-miR-890 hsa-miR-323a-3p hsa-miR-4252 hsa-miR-4289 hsa-miR-19a-3p hsa-miR-32-3p
